# regulation of reactive oxygen species metabolic process

Organism: Homo sapiens
Source: Harmonizome dataset GO Biological Process Annotations
Set type: biological process
Association: gene-biological process associations from curated gene annotations
Measurement: association by literature curation

Any process that modulates the frequency, rate or extent of reactive oxygen species metabolic process. (Gene Ontology, GO_2000377)

Genes (126):
PRCP, AATF, DDAH2, PAX2, MT3, NFE2L2, CLU, AGXT2, MAPK14, MPV17L, PKD2, NOXA1, PID1, ICAM1, TLR5, TLR4, ATG5, CAV1, F2, RAC1, AKR1C3, PTK2B, AGT, TRAP1, BIRC3,
IER3, SZT2, PARL, ZNF205, CDKN1A, IL6, NOS1AP, JAK2, HSP90AA1, HDAC6, SIRT2, BIRC2, P2RX4, PDGFRB, STK17A, PTGS2, MPV17, SLC25A33, TIGAR, TICAM1, BCO2, IFNG, ZC3H12A, F2RL1, THBS1,
INSR, IL10, CYP1B1, PINK1, SLC18A2, MAP3K7, XDH, CD36, ACE2, MYCN, TNF, NOX4, TLR2, RIPK3, TUSC2, SOD2, BMP7, ROMO1, AIF1, AKT1, RIPK1, GADD45A, HBB, TGFB1, RAB27A,
RAC2, SOD1, ARF4, TGFBR2, FOXO1, GSTP1, IL1B, PRKCD, TFAP2A, TP53, FOXO3, PDGFB, DDAH1, EDN1, NOXO1, SIRT5, SYK, SELENOS, FOXM1, ATP2B4, GLA, FBLN5, IL4, ASS1, DUOXA1,
PDK3, HSP90AB1, KLF4, PRKN, GRB2, BRCA1, CRYAB, CD34, AGTR1, MMP3, PLIN5, AGTR2, EGFR, TSPO, CRP, RNF41, SNCA, ACOD1, PTGIS, PTX3, PARK7, HP, ITGB2, MAPK9, INS,
ACP5

Link: http://amigo.geneontology.org/amigo/term/GO:2000377
